Gene set: IKK complex recruitment mediated by RIP1
Species: Homo sapiens
Database: Harmonizome dataset Reactome Pathways 2014
Link: http://www.reactome.org/PathwayBrowser/#/R-HSA-937041
Set type: pathway

Genes (24):
RIPK3 RPS27A LY96 TRAF6 UBE2D1 CD14 UBC TICAM1 BIRC3 IKBKG TLR4 BIRC2 UBE2D2 TICAM2 UBB SARM1 UBE2D3 IKBKB UBE2N TLR3 UBE2V1 RIPK1 CHUK UBA52
